ZNF575 (zinc finger protein 575)
Homo sapiens, ChEA3 tissue library, ovary

Content: genes co-expressed with the factor in samples of this tissue

Co-expressed genes (300):
USP17L15, RP11-321N4.5, SAFB, RP11-457M11.6, CACNA1E, RP11-490H24.5, RPAP1, BNIP3P37, RNF151, TBL1Y, RP11-266I3.1, AL356585.1, AL356585.2, RP11-369G6.2, AL365273.1, KRTAP1-4, SPDYE13, LL0XNC01-116E7.5, RP11-312J18.5, AKR1B1P8, CTD-2248H3.1, OR4A48P, FAM209A, GEMIN8P4, CARD8,
C1DP4, CELP, RP11-341G5.2, MRM3P1, RP11-485M7.1, MTND1P8, RP11-456J20.1, MTND5P27, TRIM63, PGAM1P12, RP11-486O13.3, MESTP1, RPL7AP73, AZU1P1, PARD6G, TCF3P1, RP3-400B16.2, IGHV3-25, RPS10P20, TLX1, RPL12P30, PGAM1P9, TEX47, GPR101, RP11-46B11.2,
TRAF6P1, RP11-141C7.3, CFAP144P2, CIMIP4, PRDX2P2, RP3-347M6.2, RP11-93I21.2, BNIP3P27, AC000374.1, YBX1P10, OR7E111P, RP11-1G11.2, RP1-228H13.2, XXBAC-BPG32J3.22, IGLL3P, NDUFAF4P1, NUDT7, HNRNPA1P53, HTR6, PHB1P5, SLC29A4P1, DDX11L9, RP11-134E15.2, SPIN2A, CTD-2102P23.1,
RP1-20N18.10, AC010642.2, PGAM1P10, RP11-464D20.2, RP11-603B24.1, GCNT1P1, CDHR3, MEIG1, RP1-95L4.2, GGT3P, RP11-1415C14.4, RP11-325E14.5, RP11-757G14.3, GBA1LP, RP11-249L21.4, RP11-77K12.7, NOL6, RP11-126O22.9, SUCLG2P4, AC138649.1, GOT2, ENPP7P12, GRPEL2P3, RP11-686D22.7, KCNK17,
AC010646.3, SIRPD, RP11-474D14.2, ERHP2, GAPDHP55, CAV3, GNPDA2, RP11-109L13.1, ASMT, CBX1P2, AC010240.2, PBX4, HSD17B3, RWDD4P2, RP11-446E24.4, BCRP2, TAL1, FAM9A, RP11-386M24.4, MAP1LC3BP1, GAPDHP70, LL0XNC01-16G2.1, RP13-582O9.6, MPZ, RP11-113A11.1,
PLA2G2C, AC004076.9, TMEM190, EVA1C, RPL5P13, ZNF418, TREH, RP11-631M6.2, PTMAP4, CYP4F32P, CFAP73, RP11-52B19.10, RP11-655B23.1, C9orf78, AC092798.2, GAPDHP47, CARM1LP, LRRC10, RP11-1099M24.7, RP11-455G16.1, RP11-145E5.5, TTF1, RP11-195F19.5, MTHFD2P1, PITPNM2,
RP1-130G2.1, ZNF223, KARS1P3, ATAT1, CKS1BP6, RP11-409C19.2, FLT4, MTCO1P11, SLC46A1, RP1-161N10.1, POLA2, RP11-124D2.7, IFT70A, ZMYND19, MYL4, RP11-229P13.27, FABP5P11, ZBTB7C, RP11-1348G14.1, TAF3, RP11-570L14.1, POM121L14P, ANXA2R, FTLP14, FTMT,
SIRT2, TUBA3D, CH507-9B2.4, RP11-136C24.3, FOXRED2, PNLIPP1, OR52E3P, SLC60A2P1, KCTD11, GARIN1B, GAPDHP38, RNF183, SRP72P2, SLC10A2, FBXO25, ATF4P3, RBM28, KBTBD12, STK11IP, FAM8A6P, TTLL11, CXorf51A, VSX1, RP11-163E9.2, ARNT,
BDH2P1, ABCB9, CRHBP, RP11-727F15.14, PATZ1, RP11-444C12.1, RP11-341N2.5, POLR3GP1, ZBED1P1, RP11-56P9.5, ZBTB8OSP2, ZNF574, KCNQ4, RP11-797H7.1, RP11-381E24.1, NUDT22, NTNG2, SURF4, RP13-75G22.1, GGT8P, ABHD1, ZNF705D, CALHM1, RP3-375P9.2, RP11-678L1.1,
PEX39, RP11-275F13.3, DNAJC30, GASK1A, MACIR, GPR3, CRTC3, RP11-762H8.2, ISOC2, GOT2P2, AL135791.1, TLR12P, PLXNA3, ZC3H4, LINC00680, DNAJC19P1, MTCO1P18, AHCYP7, SLC37A1, AC006116.27, SIX3, RAPGEF2, PGAM1P6, TMEM143, GPS2,
AC004158.1, CMC2, SNRPEP4, KLF4P1, CYP2R1, KCNA7, USB1, RP11-395P16.1, RP11-192C21.1, TMEM80, RTEL1, AVPR1B, AC067945.3, CAMK2A, SMAP2, DCAF1, SPAG8, Z97634.3, TBX19, DMPK, HACE1, RP11-184C23.4, MRPL28, UCP3, RP11-322E11.1,
RGS13, DAND5, OGFR, BPIFB4, TMCO5B, RP4-701O16.5, AP000357.4, ESPNP, DNAI7, NDE1P2, TTLL9, SLC16A7, BAIAP2L1, TAS2R64P, SSUH2, OR2W3, CNR2, DHRS12, NCAPH2, GSTM5, C19orf44, KRT8P34, INAFM1, ZNF660, OR2A4
